# GTEx Nerve 20-29 vs 50-59

Organism: Homo sapiens
Source: Enrichr library GTEx Aging Signatures 2021
Set type: genes differentially expressed between older and younger samples
Resource: https://gtexportal.org/

Up-regulated or higher (250):
ABCB4, ABCB5, ABCC6P1, ACY3, ADGRA1, ADGRG7, AHRR, APOBEC3H, AQP4-AS1, ARHGAP36, ASCL1, ATP2B2, B3GALT5, B3GAT1-DT, BTC, CBLN2, CCKBR, CDH10, CDH8, CDKN2A, CDKN2B-AS1, CFAP299, CFHR1, CFHR4, CLVS2,
CNGA3, CNIH3-AS2, CNTN2, CNTNAP2, COL19A1, COL20A1, COL22A1, COL7A1, CPA6, CPNE7, CRABP1, CRABP2, CRYBG2, CSMD3, CST1, CTNNA2, CXCL10, CXCL11, CYP26A1, DAB1, DKK4, DLGAP1, DRAXIN, DRD2, DRD5,
DSC3, DUSP2, EDA2R, EDAR, EPCIP, EPHA6, ERICH3, ESPN, F2RL2, FAM135B, FAM153A, FAM163B, FEZF1, FGF5, FLRT1, FOXJ1, FREM2, FSD1, FTCD, FYB2, GABRA3, GABRG1, GABRG3, GALNT5, GALR1,
GAP43, GDNF, GDPD2, GFRA3, GJB6, GLP1R, GPC5, GRIK2, GRIK4, HAND2, HAND2-AS1, HAP1, HLA-DOA, HLA-DQB1-AS1, HNF4G, HOXD10, HOXD11, IDO1, IGSF11-AS1, IL13, IL1RAPL2, INSC, INSRR, ITLN1, ITPRID1,
JCHAIN, KAT7P1, KC6, KCNK17, KCNMB2, KHDRBS2, KIAA1210, KIF5A, KIRREL3, KLK4, KLKP1, KRT16, KRT42P, LINC00052, LINC00173, LINC00327, LINC01109, LINC01139, LINC01356, LINC01450, LINC01607, LINC01776, LINC01877, LINC02126, LINC02487,
LINC02516, LINC02525, LINC02538, LNCBRM, LOC100128770, LOC100129540, LOC101928932, LOC101929586, LOC102723883, LOC105376291, LOC283194, LOC283387, LOC389602, LOC392196, LOC442497, LOC645433, LRRTM1, LRRTM2, LRRTM4, LSAMP, MAL2-AS1, MGAT4C, MIR137HG, MIR3142HG, MIR663AHG,
MTCO1P42, MTCO2P16, MTHFD2P1, MUC19, MXRA5Y, MYOZ3, NDST3, NDST4, NEFL, NKD2, NLRP10, NMRAL2P, NMUR2, NOL4, NPFFR2, NRXN1, NTM, NTNG1, NTRAS, NUGGC, OLIG1, OPCML, OR2L13, OR2L1P, OR52N2,
PAH, PAPPA, PCAT18, PCDH8, PCDHA2, PCDHA3, PCDHA6, PCDHB1, PDE6B-AS1, PLD4, PLEKHG4B, PNMA8C, POU3F4, PRB1, PRB2, PRSS12, PTCH2, PTCHD4, PTPRZ1, PURPL, PYHIN1, RALYL, RASEF, RASGEF1C, RASGRF1,
RGS8, RN7SL172P, RPL32P1, RPS8P6, RPSAP44, RPSAP61, RXRG, S100Z, SAA2, SACS-AS1, SALL3, SBF1P1, SCN2A, SERTM2, SHH, SLC14A1, SLC35F3, SLC6A12-AS1, SLC6A13, SLC6A15, SLC7A3, SOX1-OT, SPAG6, SPIB, SPOCK3,
SULT1C2, SYNPR, SYT10, TAS2R3, TBC1D3L, TFAP2B, TLL2, TMEM145, TMEM26, TMIGD2, TMPRSS11F, TOX3, TRDN, TUBB8P7, UBD, UCN2, UGT3A2, USP17L2, USP17L7, VCX, VSTM2A, WASIR2, XKR4, ZBBX, ZNF804A

Down-regulated or lower (250):
ABCD2, ACE2, ACSL1, ACVR1C, ADAD1, ADGRG2, ADH7, ADIPOQ, ADIPOQ-AS1, ADRA1A, ADRA2C, AGTR1, AMER2, AMER3, ANGPTL4, AOX1, AOX2P, ASB5, BARX1, BARX2, BCYRN1, BOD1L2, BPIFB2, BSND, C1QL1,
C1QL2, C22orf31, C4orf54, CA4, CCDC192, CCDC197, CCK, CCL20, CCL23, CD300LG, CDH16, CEACAM6, CEACAM7, CHAC1, CHP2, CHRND, CHRNG, CIDEA, CIDEC, CISH, CLDN14, CLSTN2-AS1, CNTF, COL4A4, COL6A6,
CSRP3, CST2, DCXR-DT, DEFA5, DGAT2, DHRS7C, DIRAS2, DPT, E2F8, ECEL1, EDN3, EEF1A2, ETNPPL, F5, FABP4, FAIM2, FAM9B, FCGR3B, FCN3, FFAR3, G0S2, GALNT15, GAS1, GJA5, GLP2R,
GLYAT, GPAA1P1, GPD1, GPRC5A, GSTA1, GSTA3, GUCA2A, GYG2, HAPLN2, HHLA2, HIKESHIP2, HOXC11, HOXC12, HOXC13, HPSE2, HS3ST3A1, HSPB3, IGFBP3, IGLON5, IL1R2, IL20, KCNJ16, KCNK10, KCNK3, KCNK9,
KIF5C, KLK6, KLK7, KRT14, KRT26, KRT28, KRT7, KRT75, KRTAP16-1, LCN15, LELP1, LGALS12, LGI3, LINC00485, LINC00545, LINC00619, LINC00682, LINC01028, LINC01070, LINC01235, LINC01445, LINC02607, LINGO4, LIPE, LNCOG,
LOC100505851, LOC101928371, LOC102724050, LRRC10B, LRRC3B, MAP1LC3C, MARCHF10, MARK2P13, MB, MEDAG, MEGF11, MIR202HG, MIR924HG, MMP3, MOGAT2, MRAP, MS4A6E, MT1A, MT1G, MT1H, MT1JP, MT1X, MUC7, MYBPC1, MYF6,
MYL11, MYL2, MYOG, MYOM3, NCAPGP2, NGF-AS1, NMRK2, NPR1, NPY, NR4A3, NRAP, NTSR2, NWD2, OLAH, OR51E2, OR7E158P, OR7E47P, PAX1, PCK1, PCOLCE2, PCOTH, PCSK6, PHGR1, PI15, PIP,
PITX2, PLA2G2A, PLEKHG6, PLIN1, PLIN2, PLIN4, PLIN5, PLPPR1, PLXNA4, PM20D1, POU2AF2, PPDPFL, PPP1R3A, PRM1, PRM2, PROCR, PSMB3P1, PTGER3, PVALB, RARRES1, RASD1, RASL10B, RBP4, RD3, REG3A,
REG3G, RNF17, RPL26P9, RPL7L1P9, RPS10P1, RXFP2, S100A8, S100A9, SCN4A, SCNN1G, SFTPB, SFTPC, SHISAL2B, SLC16A10, SLC19A3, SLC2A4, SLC39A14, SLC5A1, SLC7A10, SMCP, SMPX, SPATA32, SPOCK1, SSTR2, STRIT1,
SULT1B1, TBC1D3F, TEX26-AS1, TGFA, TIMP4, TMEM125, TMEM132C, TMT1B, TNMD, TNP1, TRARG1, TRIM55, TRIML1, TTC29, TUBA3C, UGT2B7, UMODL1, WNT11, WTAPP1, WWC2-AS1, XIRP2, ZAR1L, ZG16, ZG16B, ZNF341-AS1
